motilityinvasion
Homo sapiens, Harmonizome dataset GeneRIF Biological Term Annotations

Set type: biological term
Association: gene-biological term associations from literature-supported statements describing functions of genes
Measurement: association by literature curation

Genes (9):
- AKT1 (AKT serine/threonine kinase 1)
- MMP14 (matrix metallopeptidase 14)
- MMP2 (matrix metallopeptidase 2)
- PTK2 (protein tyrosine kinase 2)
- RAC1 (Rac family small GTPase 1)
- RHOA (ras homolog family member A)
- ROCK1 (Rho associated coiled-coil containing protein kinase 1)
- ROCK2 (Rho associated coiled-coil containing protein kinase 2)
- SLC9A1 (solute carrier family 9 member A1)
